# PMC2783351__F2

Organism: Homo sapiens
Source: Harmonizome dataset PFOCR Pathway Figure Associations 2023
Set type: pathway

"Toll" of Opioid-Induced Glial Activation: Improving the Clinical Efficacy of Opioids by Targeting Glia (Pathway Figure Optical Character Recognition, )

Genes (9):
- CD14 (CD14 molecule)
- TIRAP (TIR domain containing adaptor protein)
- TAB2 (TGF-beta activated kinase 1 (MAP3K7) binding protein 2)
- TAB3 (TGF-beta activated kinase 1 (MAP3K7) binding protein 3)
- MYD88 (MYD88 innate immune signal transduction adaptor)
- IRAK1 (interleukin 1 receptor associated kinase 1)
- TLR4 (toll like receptor 4)
- TRAF6 (TNF receptor associated factor 6)
- IRAK4 (interleukin 1 receptor associated kinase 4)

Study: PMC2783351
Link: https://pfocr.wikipathways.org/figures/PMC2783351__F2.html
